# Cnot6 (CCR4-NOT transcription complex, subunit 6)

Organism: Mus musculus
Source: RegNetwork

Targets (8):
Cnot1, Cnot10, Cnot2, Cnot3, Cnot4, Cnot7, Cnot8, Cnot9
